# GTP cyclohydrolase I regulator activity

Organism: Rattus norvegicus
Source: Gene Ontology annotations
Aspect: molecular function
Evidence codes: IBA biological aspect of ancestor; IDA direct assay

Binds to and modulates the activity of GTP cyclohydrolase I. GTP cyclohydrolase I activity catalyzes the reaction: GTP + 2 H2O = formate + 2-amino-4-hydroxy-6-(erythro-1,2,3-trihydroxypropyl)-dihydropteridine triphosphate.

Genes annotated directly (1):
- Gchfr (GTP cyclohydrolase I feedback regulator): enables, IDA PMID:8702680; IBA

Identifier: GO:0060308
Parent terms: is a enzyme regulator activity
